# macroautophagy (GO:0016236)

Organism: Rattus norvegicus
Source: miEAA, GO Annotations indirect mature

microRNAs (7):
- rno-let-7a-5p
- rno-let-7d-5p
- rno-let-7e-5p
- rno-miR-152-3p
- rno-miR-29b-1-5p
- rno-miR-30a-5p
- rno-miR-494-3p
